# GABA catabolic process

Organism: Xenopus laevis
Source: Gene Ontology annotations
Aspect: biological process
Evidence codes: IEA electronic annotation

The chemical reactions and pathways resulting in the breakdown of gamma-aminobutyric acid (GABA).

Genes annotated directly (2):
- aldh5a1.L (aldehyde dehydrogenase 5 family member A1 L homeolog): acts upstream of or within, IEA
- aldh5a1.S (aldehyde dehydrogenase 5 family member A1 S homeolog): acts upstream of or within, IEA

Identifier: GO:0009450
Synonyms: 4-aminobutanoate catabolic process; 4-aminobutanoate catabolism; 4-aminobutyrate catabolic process; 4-aminobutyrate catabolism; GABA catabolism; gamma-aminobutyric acid breakdown
Parent terms: is a amino acid catabolic process; is a non-proteinogenic amino acid catabolic process
